Organism: Homo sapiens
Source: miEAA, NPInter mature

microRNAs (31):
hsa-miR-486-3p, hsa-miR-28-3p, hsa-miR-10a-3p, hsa-miR-10b-3p, hsa-miR-548o-3p, hsa-miR-23b-3p, hsa-miR-548p, hsa-miR-19a-3p, hsa-miR-4277, hsa-miR-1248, hsa-miR-340-3p, hsa-miR-3182, hsa-miR-3121-3p, hsa-miR-412-3p, hsa-miR-769-3p, hsa-miR-377-3p, hsa-miR-130a-3p, hsa-miR-185-3p, hsa-miR-19b-1-5p, hsa-miR-331-3p, hsa-miR-3185, hsa-miR-615-3p, hsa-miR-382-3p, hsa-miR-5590-3p, hsa-miR-708-3p,
hsa-miR-142-3p, hsa-miR-1323, hsa-miR-3148, hsa-miR-23a-3p, hsa-miR-23c, hsa-miR-1226-3p

microRNA set: STK35
